Organism: Mus musculus
Source: Gene Ontology annotations
Aspect: biological process
Evidence codes: IBA biological aspect of ancestor; IEA electronic annotation; ISA sequence alignment; ISO sequence orthology; ISS sequence or structural similarity

Genes annotated directly (10):
- Ddx52 (DExD box helicase 52): involved in, IEA; IBA
- Nob1 (NIN1/RPN12 binding protein 1 homolog): acts upstream of or within, ISA PMID:12588997 | involved in, IBA
- Nol11 (nucleolar protein 11): involved in, IEA; ISS; IBA; ISO
- Nol7 (nucleolar protein 7): involved in, ISS; IEA; ISO
- Riok1 (RIO kinase 1): involved in, IBA; IEA; ISO
- Riok2 (RIO kinase 2): involved in, IBA; IEA; ISO
- Riok3 (RIO kinase 3): involved in, IBA; IEA; ISO
- Rps14 (ribosomal protein S14): involved in, ISS
- Rps19 (ribosomal protein S19): involved in, IBA; ISO
- Utp4 (UTP4 small subunit processome component): involved in, ISS; IEA; ISO

Genes annotated directly: involved in, IBA (7):
- Lsm6 (LSM6 homolog, U6 small nuclear RNA and mRNA degradation associated)
- Nop14 (NOP14 nucleolar protein)
- Rps28 (ribosomal protein S28)
- Snu13 (SNU13 homolog, small nuclear ribonucleoprotein (U4/U6.U5))
- Srfbp1 (serum response factor binding protein 1)
- Trmt112 (tRNA methyltransferase 11-2)
- Wdr3 (WD repeat domain 3)

Further genes annotated to more specific terms (36):
- Aatf (apoptosis antagonizing transcription factor)
- Abt1 (activator of basal transcription 1)
- Bysl (bystin-like)
- Dcaf13 (DDB1 and CUL4 associated factor 13)
- Ercc2 (excision repair cross-complementing rodent repair deficiency, complementation group 2)
- Fcf1 (FCF1 rRNA processing protein)
- Gtf2h5 (general transcription factor IIH, polypeptide 5)
- Heatr1 (HEAT repeat containing 1)
- Kri1 (KRI1 homolog)
- Nat10 (N-acetyltransferase 10)
- Ngdn (neuroguidin, EIF4E binding protein)
- Noc4l (NOC4 like)
- Nol10 (nucleolar protein 10)
- Nop9 (NOP9 nucleolar protein)
- Pdcd11 (programmed cell death 11)
- Pwp2 (PWP2 periodic tryptophan protein homolog (yeast))
- Rcl1 (RNA terminal phosphate cyclase-like 1)
- Rpp40 (ribonuclease P 40 subunit)
- Rps13 (ribosomal protein S13)
- Rps16 (ribosomal protein S16)
- Rps21 (ribosomal protein S21)
- Rrp36 (ribosomal RNA processing 36)
- Rrp9 (ribosomal RNA processing 9, U3 small nucleolar RNA binding protein)
- Rrs1 (ribosome biogenesis regulator 1)
- Slx9 (SLX9 ribosome biogenesis factor)
- Tbl3 (transducin (beta)-like 3)
- Tsr1 (TSR1 20S rRNA accumulation)
- Tsr2 (TSR2 20S rRNA accumulation)
- Utp18 (UTP18 small subunit processome component)
- Utp20 (UTP20 small subunit processome component)
- Utp23 (UTP23 small subunit processome component)
- Utp25 (UTP25 small subunit processome component)
- Utp3 (UTP3 small subunit processome component)
- Utp6 (UTP6 small subunit processome component)
- Wdr43 (WD repeat domain 43)
- Wdr46 (WD repeat domain 46)

GO term: maturation of SSU-rRNA
Any process involved in the maturation of a precursor Small SubUnit (SSU) ribosomal RNA (rRNA) molecule into a mature SSU-rRNA molecule.
Identifier: GO:0030490
Synonyms: SSU-rRNA maturation
Parent terms: is a rRNA processing; part of ribosomal small subunit biogenesis
Child terms with annotated genes: maturation of SSU-rRNA from tricistronic rRNA transcript (SSU-rRNA, 5.8S rRNA, LSU-rRNA) (37); rRNA acetylation involved in maturation of SSU-rRNA (1)
